Pathway: Zellweger syndrome pathway
Species: Homo sapiens
Database: Rat Genome Database Pathway Ontology annotations
Description: A cerebro-hepato-renal phenotype caused by mutations in genes involved in the peroxisome biogenesis pathway.
Identifier: PW:0001415
Synonyms: cerebrohepatorenal syndrome pathway; congenital iron overload pathway; peroxisome biogenesis disorder pathway
Parent terms: is a kidney disease pathway; is a liver disease pathway; is a brain disease pathway
Evidence codes: EXP inferred from experiment

Genes annotated directly: EXP from SMPDB (17):
BAAT, LIPA, SLC27A5, CYP39A1, CYP46A1, CYP7A1, AMACR, AKR1D1, ACOX2, HSD3B7, SCP2, CYP8B1, CYP7B1, AKR1C4, CYP27A1, CH25H, HSD17B4
